methanethiol oxidase activity
Rattus norvegicus, Gene Ontology annotations

Catalysis of the reaction: methanethiol + O2 + H2O = hydrogen sulfide + formaldehyde + H2O2 + H+.

Identifier: GO:0018549
Parent terms: is a oxidoreductase activity, acting on a sulfur group of donors, oxygen as acceptor
Aspect: molecular function
Evidence codes: IEA electronic annotation; ISO sequence orthology

Genes annotated directly (1):
- Selenbp1 (selenium binding protein 1): enables, IEA; ISO
